# gene expression (GO:0010467)

Organism: Danio rerio
Source: FishEnrichr library GO Biological Process 2018
Set type: genes annotated to a Gene Ontology biological process

Genes (51):
eef1a1l1 mef2ca rpl10a snu13a eef1a2 si:dkey-17e16 ash2l adarb1a vdra mef2cb eef1a1b rsl1d1 aga snrpg mrpl10 si:ch211-256m1 mrpl55 esrrd LOC101885828 rpsa gle1 mitfa adarb1b lmf2a lsm7
mafk srbd1 mitfb nhp2 eef1a1a adad1 drosha nup85 gspt1l LOC100001363 zgc:153169 lmf2b clp1 esrra ilf2 mrpl1 rfx3 rps23 snu13b si:dkeyp-97b10 esrrga adad2 hbs1l pelo nup88
rsl24d1
